Organism: Homo sapiens
Source: Harmonizome dataset DisGeNET Gene-Disease Associations
Set type: disease
Association: gene-disease associations curated from genetic association studies
Measurement: genetic association by data aggregation from genome-wide association and other genetic association studies

Genes (2):
- MSH3 (mutS homolog 3)
- SMAD4 (SMAD family member 4)

Gene list: Juvenile Gastrointestinal Polyposis
The presence of multiple juvenile polyps in the stomach and intestine. The term juvenile polyps refer to a special histopathology and not the age of onset as the polyp might be diagnosed at all ages. The juvenile polyp has a spherical appearance and is microscopically characterized by overgrowth of an oedematous lamina propria with inflammatory cells and cystic glands. Juvenile polyps are a specific type of hamartomatous polyps. (Human Phenotype Ontology, HP_0004784)
Link: https://www.disgenet.org/browser/0/1/0/C4025294
